Gene set: H3K36me3 Fetal Brain
Species: Homo sapiens
Database: Enrichr library Epigenomics Roadmap HM ChIP-seq
Set type: genes marked by a histone modification in a cell type, from ChIP-seq
Resource: http://www.roadmapepigenomics.org/

Genes (133):
ABHD16B, AGER, ANAPC2, AP4B1, APBA2, ARHGAP39, ASPRV1, ATP6V0B, CCDC17, CD27, CDR1, CHML, CMTM1, CNPY2, DCLRE1B, DQX1, DYRK1B, FOXO3, FSCN3, GJC2, GNAS, GNB3, GNRH1, HIGD1C, HUS1B,
JMJD8, KBTBD4, KDM6B, LAG3, LAT, LDHAL6A, LDHAL6B, LTC4S, LYG1, MAP3K2, MIR103A1, MIR106B, MIR127, MIR135A1, MIR186, MIR190A, MIR195, MIR23B, MIR25, MIR26B, MIR27B, MIR3064, MIR330, MIR339, MIR376A1,
MIR376B, MIR376C, MIR381, MIR487B, MIR497, MIR654, MIR671, MIR744, MIR93, MPEG1, MRPL28, MSMP, MVP, MYH3, MYO1G, NANOS3, NCOA1, NDUFS3, NPEPL1, OGG1, P2RY12, PAQR6, PCDHA11, PCDHA5, PCDHB10,
PCDHB4, PCDHB9, PCDHGA11, PCDHGC5, PCP2, PGBD5, PGLYRP1, PHLPP2, POU5F2, PPP1R16A, RBFOX3, RBP2, RRH, SAC3D1, SCAPER, SIRT7, SNORA64, SNORD33, SNORD34, SSNA1, SYCE1L, TMEM179B, TP53TG5, TSSK4, TSTD1,
TULP4, USP17L1, USP17L10, USP17L11, USP17L12, USP17L13, USP17L15, USP17L17, USP17L18, USP17L19, USP17L2, USP17L20, USP17L21, USP17L22, USP17L24, USP17L25, USP17L26, USP17L27, USP17L28, USP17L29, USP17L3, USP17L30, USP17L4, USP17L5, USP17L6P,
USP17L7, USP17L8, UTP14A, UTP14C, YY2, ZFP28, ZMAT2, ZNF446
